# spinocerebellar ataxia 34

Organism: Xenopus tropicalis
Source: Alliance of Genome Resources disease annotations
Evidence codes: IEA electronic annotation

An autosomal dominant cerebellar ataxia that is characterized by papulosquamous, ichthyosiform plaques at birth and progressive ataxia, dysarthria, nystagmus and hyporeflexia, has material basis in mutation in the ELOVL4 gene.

Associated genes (1):
- elovl4 (ELOVL fatty acid elongase 4): implicated via orthology, IEA based on ELOVL4 (Hsa)

Identifier: DOID:0050981
Synonyms: erythrokeratodermia - ataxia; erythrokeratodermia with ataxia; Giroux Barbeau syndrome; spinocerebellar ataxia type 34
Parent terms: is a autosomal dominant cerebellar ataxia; is a Genetic Skin Diseases
